SCF ubiquitin ligase complex
Dictyostelium discoideum, Gene Ontology annotations

A ubiquitin ligase complex in which a cullin from the Cul1 subfamily and a RING domain protein form the catalytic core; substrate specificity is conferred by a Skp1 adaptor and an F-box protein. SCF complexes are involved in targeting proteins for degradation by the proteasome. The best characterized complexes are those from yeast and mammals (with core subunits named Cdc53/Cul1, Rbx1/Hrt1/Roc1).

Identifier: GO:0019005
Synonyms: CDL1 complex; CRL1 complex; Cul1-RING ubiquitin ligase complex; cullin-RING ligase 1; SCF complex; Skp1/Cul1/F-box protein complex
Parent terms: is a cullin-RING ubiquitin ligase complex
Child terms with annotated genes: cytoplasmic SCF ubiquitin ligase complex (5)
Aspect: cellular component
Evidence codes: IBA biological aspect of ancestor; IDA direct assay; IEA electronic annotation; ISS sequence or structural similarity

Genes annotated directly (3):
- fbxA (F-box-containing protein): part of, IDA PMID:11390363
- nedd8 (ubiquitin-like protein Nedd8): part of, ISS
- culA (cullin A): part of, IDA PMID:11390363; IEA

Genes annotated directly: part of, IBA (8):
- DDB_G0280895 (START domain-containing protein)
- DDB_G0285177 (hypothetical protein)
- DDB_G0287415 (hypothetical protein)
- cks1 (cyclin-dependent kinases regulatory subunit)
- DDB_G0268536 (hypothetical protein)
- DDB_G0290985 (hypothetical protein)
- DDB_G0291902 (cyclin-like F-box containing protein)
- DDB_G0276529 (hypothetical protein)

Further genes annotated to more specific terms (5):
culE, DDB_G0292312, fpaA, fpaB-1, fpaB-2
